Organism: Saccharomyces cerevisiae
Source: YeastEnrichr library GO Cellular Component 2018
Set type: genes annotated to a Gene Ontology cellular component

Genes (16):
- BIM1 (microtubule-binding protein BIM1)
- CDC11 (septin CDC11)
- CIK1 (Cik1p)
- DYN1 (dynein heavy chain)
- DYN2 (dynein light chain)
- DYN3 (dynein light intermediate chain)
- KAR3 (Kar3p)
- KAR9 (Kar9p)
- KIP2 (Kip2p)
- KIP3 (tubulin-dependent ATPase KIP3)
- NDL1 (Ndl1p)
- PAC1 (Pac1p)
- PAC11 (dynein intermediate chain)
- TUB1 (alpha-tubulin TUB1)
- TUB2 (beta-tubulin)
- TUB3 (alpha-tubulin TUB3)

Gene list: cytoplasmic microtubule (GO:0005881)
